Gene set: extracranial neuroblastoma
Species: Homo sapiens
Database: Harmonizome dataset DISEASES Text-mining Gene-Disease Association Evidence Scores
Set type: disease
Association: gene-disease associations from automated text-mining of biomedical literature
Measurement: association by text-mining

Genes (57):
- ENO2 (enolase 2)
- SYP (synaptophysin)
- CD99 (CD99 molecule (Xg blood group))
- RIC8B (RIC8 guanine nucleotide exchange factor B)
- AVP (arginine vasopressin)
- CHGA (chromogranin A)
- CNGA2 (cyclic nucleotide gated channel subunit alpha 2)
- SCRT1 (scratch family transcriptional repressor 1)
- SIN3B (SIN3 transcription regulator family member B)
- SSR2 (signal sequence receptor subunit 2)
- FLII (FLII actin remodeling protein)
- CNN1 (calponin 1)
- BACH1 (BTB domain and CNC homolog 1)
- SSTR2 (somatostatin receptor 2)
- SERPINB3 (serpin family B member 3)
- POMC (proopiomelanocortin)
- CD6 (CD6 molecule)
- EWSR1 (EWS RNA binding protein 1)
- GFAP (glial fibrillary acidic protein)
- ASCL1 (achaete-scute family bHLH transcription factor 1)
- COPA (coat protein complex I subunit alpha)
- SST (somatostatin)
- B3GAT1 (beta-1,3-glucuronyltransferase 1)
- PTGER4 (prostaglandin E receptor 4)
- GDF6 (growth differentiation factor 6)
- TAGLN (transgelin)
- NCAM1 (neural cell adhesion molecule 1)
- NLRC4 (NLR family CARD domain containing 4)
- TH (tyrosine hydroxylase)
- TMTC1 (transmembrane O-mannosyltransferase targeting cadherins 1)
- FRS2 (fibroblast growth factor receptor substrate 2)
- OSCAR (osteoclast associated Ig-like receptor)
- RBFOX3 (RNA binding fox-1 homolog 3)
- LST1 (leukocyte specific transcript 1)
- CALB2 (calbindin 2)
- NGFR (nerve growth factor receptor)
- PTPRC (protein tyrosine phosphatase receptor type C)
- MB (myoglobin)
- SMUG1 (single-strand-selective monofunctional uracil-DNA glycosylase 1)
- CRH (corticotropin releasing hormone)
- MLANA (melan-A)
- KRT1 (keratin 1)
- MAP2 (microtubule associated protein 2)
- KRT5 (keratin 5)
- FGFR1 (fibroblast growth factor receptor 1)
- MN1 (MN1 proto-oncogene, transcriptional regulator)
- MYCN (MYCN proto-oncogene, bHLH transcription factor)
- TOP3A (DNA topoisomerase III alpha)
- CYLD (CYLD lysine 63 deubiquitinase)
- NGF (nerve growth factor)
- CENPV (centromere protein V)
- GAP43 (growth associated protein 43)
- GLI2 (GLI family zinc finger 2)
- PER3 (period circadian regulator 3)
- KRT20 (keratin 20)
- DCXR (dicarbonyl and L-xylulose reductase)
- PGRMC1 (progesterone receptor membrane component 1)
